mastocytosis
Xenopus tropicalis, Alliance of Genome Resources disease annotations

A heterogenous group of disorders characterized by the abnormal increase of MAST CELLS in only the skin (MASTOCYTOSIS, CUTANEOUS), in extracutaneous tissues involving multiple organs (MASTOCYTOSIS, SYSTEMIC), or in solid tumors (MASTOCYTOMA).

Identifier: DOID:350
Synonyms: Mast Cell Disease; Mast-Cell Diseases; mast cell hyperplasia; Mastocytoses
Parent terms: is a skin disease; is a Connective Tissue Neoplasms; is a leukocyte disease
Child terms with annotated genes: systemic mastocytosis (1)
Evidence codes: IEA electronic annotation

Associated genes (2):
- il5ra (interleukin 5 receptor subunit alpha): marker via orthology, IEA based on IL5RA (Hsa)
- kit (KIT proto-oncogene receptor tyrosine kinase): marker via orthology, IEA based on KIT (Hsa) | implicated via orthology, IEA based on KIT (Hsa), Kit (Mmu)

Further genes annotated to more specific terms (1):
asxl1
